# positive regulation of iron-sulfur cluster assembly (GO:1903331)

Organism: Mus musculus
Source: miEAA, GO Annotations indirect mature

microRNAs (1):
- mmu-miR-509-5p
